Gene list: IDH3A
Species: Homo sapiens
Database: Harmonizome dataset Pathway Commons Protein-Protein Interactions
Description: isocitrate dehydrogenase 3 (NAD+) alpha. Isocitrate dehydrogenases catalyze the oxidative decarboxylation of isocitrate to 2-oxoglutarate. These enzymes belong to two distinct subclasses, one of which utilizes NAD(+) as the electron acceptor and the other NADP(+). Five isocitrate dehydrogenases have been reported: three NAD(+)-dependent isocitrate dehydrogenases, which localize to the mitochondrial matrix, and two NADP(+)-dependent isocitrate dehydrogenases, one of which is mitochondrial and the other predominantly cytosolic. NAD(+)-dependent isocitrate dehydrogenases catalyze the allosterically regulated rate-limiting step of the tricarboxylic acid cycle. Each isozyme is a heterotetramer that is composed of two alpha subunits, one beta subunit, and one gamma subunit. The protein encoded by this gene is the alpha subunit of one isozyme of NAD(+)-dependent isocitrate dehydrogenase. [provided by RefSeq, Jul 2008] (NCBI Entrez Gene Database, 3419)
Link: http://www.ncbi.nlm.nih.gov/gene/3419
Set type: interacting protein
Association: protein-protein associations from low-throughput or high-throughput protein-protein interaction data
Measurement: association by data aggregation

Genes (317):
PA2G4, PELO, POLD1, EIF3K, ATP2A2, MCM7, RPN2, UBR4, PSIP1, DCAF1, ANKFY1, XPOT, SLC25A1, TMPO, DMWD, KPNA2, FBL, DCAF11, SHMT2, ESD, HUWE1, EIF3C, MYO9A, HACL2, NUP133,
GTF2I, OAT, FBXW8, ADRB2, SQSTM1, PPT1, EIF3A, TARS1, TERF2, UBC, DCAF5, WDR77, PSMA2, CCT5, NDUFS2, TUBGCP2, YWHAB, PSMA1, CTSB, ARRB2, F7, GTF3C3, DDX3X, VARS1, ANAPC2,
FARSB, MYO9B, NUP155, EIF3H, SHOC2, PSMA7, XPO1, NAMPT, TRMT2A, SLC25A12, RPN1, HDAC2, ALDH1B1, DDB1, GTF3C1, HDAC1, DDX52, PLK1, ARF4, CCT6A, HNRNPA0, SMC4, PSMB4, XRN1, PSMC1,
EIF4ENIF1, ETFA, MARS1, PSMA4, NUCLEOLIN, SLC25A11, SRM, NUDC, DPM1, PSMC3, ATP5MF, RNH1, SARS2, DNAJA3, PSMD4, LMNA, DDB2, IQGAP3, ADSL, CCT8, DIMT1, TOP1, NANS, SUCLG1, HIGD1A,
SMC2, TSNAX, HNRNPK, TTC27, ASNS, EIF3I, MBNL1, LONP1, TRRAP, AKAP8, PSMB3, RFC5, DDA1, PPP6C, SDF2, MSH6, PSMA3, CEPT1, POLR2B, PSMD3, SPTLC1, RUVBL2, IDH3G, SEC61A1, HSPH1,
RANBP2, IKBKG, GMPS, PRKAA1, SARS1, GTF3C2, NEK9, C1QBP, PSMC2, PHLPP1, IRAK1, AASS, CCT2, NPEPPS, MRPS34, MCM6, PSMC4, MOGS, SKP1, ZNF281, SNRNP200, ERCC3, NUP153, WDTC1, DHX15,
OSBPL3, COPG2, NDUFA8, SUMO2, ACTL6A, USP12, TUBA4A, TYSND1, ABCB7, ALDH18A1, PRKDC, NRBF2, KPNA4, EIF3L, DNAJA2, RFC2, SUMO4, FTSJ1, MCM2, CHD4, MSH3, SEPTIN9, MYBBP1A, XRCC5, EP400,
CDC37, XRCC6, HNRNPF, ELP1, LAP3, FECH, HELLS, RFC3, USP46, ARHGEF2, CHTF18, CDK1, PSME4, MAPKAP1, GCDH, FBXW7, PTPN14, XPO5, DDX20, EIF4A1, CCT3, SUCLA2, STAU1, ASS1, RPP30,
PTGES2, RRM2, AKAP8L, S100A16, IPO13, HADHB, HBB, PLOD3, MYC, PFKP, S100A8, H2BC13, PSMA5, MMS19, DYNC1H1, P4HA1, ARL1, IPO9, SSR4, AMBRA1, LRPPRC, IQGAP2, CCN1, KPNB1, EFTUD2,
PDIA6, PPP1CA, SMARCC1, FANCD2, SLIT2, TRMT1L, PSMD2, IDH3B, EIF3E, MAX, MRPS22, IGF2BP2, IRS4, NDUFS3, EEF1G, POLR2A, CCT4, IGF2BP1, SCRIB, POLE, U2SURP, CAPZB, SUCLG2, IPO7, GRB2,
HADHA, GALK1, LARS1, TOP2A, LTA4H, ALDH7A1, WDR48, YWHAE, TRIM28, COPG1, YWHAH, TUBG1, NDUFS1, MSH2, ALDH9A1, NDUFA5, COPA, MCM4, UBR2, PRPF6, GANAB, CSE1L, DDX1, BCR, IPO4,
PSMB1, GTF3C4, WARS1, NONO, DCXR, SQOR, UBE3C, PGK1, PCBP1, HSPD1, ALB, DCAF17, EIF3D, HSPB1, P4HA2, CAND1, ZNF121, ECHS1, CBR1, MYO5C, FLNA, ACOT8, RUVBL1, RNGTT, ATP5F1C,
EIF3F, PSMB5, HASPIN, TCP1, RAB4A, PSMC6, ATP1A1, YWHAQ, GCN1, FKBP4, MDM2, NOP56, SLC25A13, RAF1, TERF1, DNAJB6, SMARCA5
